# Encapsulated Thymoma

Organism: Homo sapiens
Source: Harmonizome dataset DisGeNET Gene-Disease Associations
Set type: disease
Association: gene-disease associations curated from genetic association studies
Measurement: genetic association by data aggregation from genome-wide association and other genetic association studies

Genes (7):
- IFI27 (interferon alpha inducible protein 27)
- TMED7-TICAM2 (TMED7-TICAM2 readthrough)
- PSMD9 (proteasome 26S subunit, non-ATPase 9)
- TMED7 (transmembrane p24 trafficking protein 7)
- TICAM2 (TIR domain containing adaptor molecule 2)
- DCTN6 (dynactin subunit 6)
- ZNRD2 (zinc ribbon domain containing 2)

Link: https://www.disgenet.org/browser/0/1/0/C1333383
